# ZNF215 (zinc finger protein 215)

Organism: Homo sapiens
Source: ChEA3 tissue library, adipose
Content: genes co-expressed with the factor in samples of this tissue

Co-expressed genes (300):
DCAF13, CHEK1, IKBIP, AGMAT, ZFP69B, PRKCA, ARSJ, HIF1A, FGF5, LCTL, ELOVL4, MINAR1, TPBG, EPRS1, PIF1, DEPDC7, UCK2, NCS1, SAMD15, PPAT, EMC1, COPB2, MOCOS, MCFD2, BAG2,
SSR3, LRRC8E, NUDT11, CENPL, TLCD3A, RAI14, POLR1G, FRMD6, TSPAN5, P4HA1, FAM216A, GPR156, CEP170P1, MTHFD2, PANX1, CALU, P4HA2, CBARP, SLC7A1, TARS1, TLCD5, FN1, SEC24D, SLC35F2, KDM5B,
ZNF286A, POLR3D, FKBP14, LRRC59, TPMT, CKAP4, IGF2BP2, PAICS, POPDC3, ITGA5, HS3ST3A1, LMAN1, FOXL1, S1PR2, RUVBL1, FANCB, KCNK2, MEAK7, HYCC1, BRIP1, YARS1, SGTB, COA7, DDAH1, ZNF425,
FLNC, IARS1, NIM1K, RIN1, YIPF5, YEATS2, UGDH, UTP25, LRP12, NXN, FAM86JP, SPATS2, P3H1, MAP1A, CSMD2, SPDL1, TSR1, NIBAN2, SHMT2, VEPH1, PKNOX1, HHIPL1, HSPA13, PLIN3, MAPK6,
MTHFD1L, SEC14L2, ECT2, AFAP1, FKBP10, ARHGAP11A, MSANTD3, THG1L, SLC9A7, ZNF526, GTPBP4, NLN, ALDH18A1, BCAT1, CPT1C, NIP7, GARS1, SEC31A, GTF3C4, KIAA1549L, ALPK2, SCRN1, KCNG1, AHRR, AP4E1,
PCDHGA11, WDR12, SFXN1, FMN2, CFAP299, TPM4, BEND6, MTCL1, SEC61A1, FAS, HARBI1, PCDHGB5, SLC31A1, ARHGAP22, BASP1, HOMER1, RAN, PDIA6, NSF, CPNE7, TMED3, TEX10, VDR, POP1, TMEM263,
P3H4, FAM167A, FUT8, COPB1, RAB3B, RPL22L1, ABCE1, PCDHGB4, SPTY2D1, IPO7, FAF2, G3BP2, CCDC138, CEP76, STT3A, CHEK2, LIMK1, RPL7L1, PYCR1, KCNQ5, IL36R, IGF2BP3, SH3BP4, ZNF497, RBM12,
PDIA4, TMEM171, PCLAF, RAB23, TXLNA, CALR, COL6A3, NIFK, C12orf75, SPRED3, OSBPL3, ULBP3, RP11-345J4.5, GNPNAT1, MEIS3, PFKM, KDM1A, ARSB, SPOCK1, ANKRD34A, ENTPD7, CCIN, DPY19L1, RPS11P5, DZIP1,
DCBLD1, WNT5B, PDLIM4, ARCN1, RP11-598P20.3, DDX31, GNL2, KIF18A, MMP14, MND1, MAD2L1, GPX8, PTK7, ZKSCAN5, CBS, EVA1A, GLIS3, SPHK1, SYNJ2, POLH, WNK4, UGGT2, RGS7, TRAM2, HMGB3,
TWSG1, POLQ, GPSM1, PARPBP, ASCC3, PDCD11, TRIM32, ZNF724, TBL2, TMEFF1, ERCC2, GMPS, CTH, SLC7A11, TXNDC5, STEAP1B, EVC, FBXW8, METAP1, FHOD3, KCNJ14, ZSCAN23, SERPINH1, RAD51, MYOF,
AEN, PDIA5, QPCTL, ZBED4, SCN8A, JPT1, LMNB2, ACTL10, KCTD17, WNT5A, SACK1G, TNFRSF12A, CLEC11A, INTS13, SLC16A3, NEK6, RP11-722G7.1, SLC1A1, MAP4K4, HEATR1, LEO1, APCDD1L, ATP8B2, PSPN, PPP1R3C,
ARMC9, SLC38A2, NPM1, RPSAP52, POGLUT2, ZNF239, URB1, POLR3A, WDR54, DOCK7, RCN3, RAET1K, ZNF668, TOMM34, TIGAR, TWNK, HAS2, TASOR2, THSD4, VASN, FIBCD1, DBF4, SH3PXD2B, CEND1, CCDC78
